microRNA set: NADP biosynthetic process (GO:0006741)
Species: Homo sapiens
Database: miEAA, GO Annotations indirect mature

microRNAs (2):
- hsa-miR-92a-3p
- hsa-miR-425-5p
